mRNA CDS binding (GO:1990715)
Rattus norvegicus, miEAA, GO Annotations indirect mature

microRNAs (1):
rno-miR-450a-5p
